Set: TG(18:2(9Z,12Z)/18:2(9Z,12Z)/20:3n6)
Species: Homo sapiens
Database: Harmonizome dataset HMDB Metabolites of Enzymes
Link: http://www.hmdb.ca/metabolites/HMDB52624
Set type: metabolite
Association: protein-metabolite associations by manual literature curation
Measurement: association by literature curation

Genes (34):
- LIPF (lipase F, gastric type)
- SLC27A1 (solute carrier family 27 member 1)
- P4HB (prolyl 4-hydroxylase subunit beta)
- CPT1A (carnitine palmitoyltransferase 1A)
- CD36 (CD36 molecule (CD36 blood group))
- LIPC (lipase C, hepatic type)
- CETP (cholesteryl ester transfer protein)
- PNPLA3 (patatin like domain 3, 1-acylglycerol-3-phosphate O-acyltransferase)
- PNLIP (pancreatic lipase)
- LIPG (lipase G, endothelial type)
- DGAT1 (diacylglycerol O-acyltransferase 1)
- CPT1B (carnitine palmitoyltransferase 1B)
- APOA5 (apolipoprotein A5)
- PNLIPRP2 (pancreatic lipase related protein 2 (gene/pseudogene))
- CES1 (carboxylesterase 1)
- MOGAT3 (monoacylglycerol O-acyltransferase 3)
- MOGAT1 (monoacylglycerol O-acyltransferase 1)
- CEL (carboxyl ester lipase)
- MGLL (monoglyceride lipase)
- APOA1 (apolipoprotein A1)
- LIPE (lipase E, hormone sensitive type)
- APOB (apolipoprotein B)
- CPT2 (carnitine palmitoyltransferase 2)
- PNLIPRP1 (pancreatic lipase related protein 1)
- PLB1 (phospholipase B1)
- APOE (apolipoprotein E)
- MOGAT2 (monoacylglycerol O-acyltransferase 2)
- LPL (lipoprotein lipase)
- LIPA (lipase A, lysosomal acid type)
- APOA4 (apolipoprotein A4)
- PNPLA4 (patatin like domain 4, phospholipase and triacylglycerol lipase)
- DGAT2 (diacylglycerol O-acyltransferase 2)
- APOC3 (apolipoprotein C3)
- MTTP (microsomal triglyceride transfer protein)
